# GW300657X

Organism: Homo sapiens
Source: DSigDB
Evidence: kinase inhibitor profiling, GSK panel

Targets (4):
- CDK2 (cyclin dependent kinase 2): -10.38% of control activity at 1uM; 13.84% of control activity at 1uM
- CDK3 (cyclin dependent kinase 3): 3.66% of control activity at 1uM
- MELK (maternal embryonic leucine zipper kinase): 9.44% of control activity at 1uM
- PDGFRB (platelet derived growth factor receptor beta): 14.74% of control activity at 1uM
